# seminiferous tubule development

Organism: Rattus norvegicus
Source: Gene Ontology annotations
Aspect: biological process
Evidence codes: IEP expression pattern; ISO sequence orthology

The reproductive developmental process whose specific outcome is the progression of the seminiferous tubule over time, from its formation to the mature structure. Seminiferous tubules are ducts located in the testicles, and are the specific location of meiosis, and the subsequent creation of gametes, namely spermatozoa.

Genes annotated directly (5):
- Adgrg1 (adhesion G protein-coupled receptor G1): involved in, ISO
- Adrm1 (ADRM1 26S proteasome ubiquitin receptor): involved in, ISO
- Fer (FER tyrosine kinase): involved in, IEP PMID:12700184
- Ing2 (inhibitor of growth family, member 2): involved in, ISO
- Inhbb (inhibin subunit beta B): involved in, IEP PMID:2477225

Genes annotated directly: acts upstream of or within, ISO (23):
Ar, Atrx, Axdnd1, Brip1, Ccno, Dnaaf3, Gata4, Gmnc, Jmjd1c, Kif18a, Lhcgr, Mcidas, Odad3, Rad21l1, Rec8, Rnase10, Smad4, Spata2, Spink2, Tbc1d20, Ubb, Wdr48, Wt1

Identifier: GO:0072520
Parent terms: is a tube development; is a reproductive structure development; is a animal gross anatomical part developmental process; part of male gonad development
